Set: Spermatheca
Species: Homo sapiens
Database: Enrichr library Jensen TISSUES
Set type: genes or proteins expressed in a tissue or cell type
Resource: http://tissues.jensenlab.org/

Genes (24):
NUDC EML1 FMN1 HELT PFN3 MRM3 RPH3AL FMO2 EML5 RIOK1 ETFDH SLC36A4 MEP1A MEP1B PPP1R12B SACM1L FZR1 WDR18 COG1 MT-CO1 MT-CYB 28S PPP1R1C MAS1L
